Organism: Homo sapiens
Source: Enrichr library Rummagene signatures
Set type: gene sets mined from supplementary tables of open-access papers
Resource: https://rummagene.com/

Labelled up (21):
BACH2, CCDC6, CDX2, EGR1, EGR2, MEF2A, MYOD1, NR1H4, PAX5, PAX6, PBX1, REPIN1, SP3, SPZ1, SRF, STAT3, STAT4, TP53, USP7, ZIC3, ZNF219

Gene list: PMC4496176-oncotarget-06-8687-s003.xls-prostate Up-Regulated-05410 Hypertrophic Cardiomyopathy HCM 34
Study: PMC4496176
